Organism: Rattus norvegicus
Source: Gene Ontology annotations
Aspect: biological process
Evidence codes: ISO sequence orthology; ISS sequence or structural similarity

Genes annotated directly (7):
- Cimap3 (ciliary microtubule associated protein 3): acts upstream of or within, ISO
- Cited2 (Cbp/p300 interacting transactivator with ED-rich tail 2): involved in, ISO
- Ift122 (intraflagellar transport 122): involved in, ISO
- Invs (inversin): acts upstream of or within, ISO
- Megf8 (multiple EGF-like-domains 8): involved in, ISS; ISO
- Nkx2-5 (NK2 homeobox 5): acts upstream of or within, ISO
- Pitx2 (paired-like homeodomain 2): involved in, ISO

GO term: embryonic heart tube left/right pattern formation
The pattern specification process that results in the subdivision of the left/right axis of the embryonic heart tube in space to define an area or volume in which specific patterns of cell differentiation will take place.
Identifier: GO:0060971
Parent terms: is a left/right pattern formation; part of embryonic heart tube development
